Disease: Perry syndrome
Species: Homo sapiens
Database: Rat Genome Database disease ontology annotations
Description: A syndrome characterized by parkinsonism, hypoventilation, depression, and weight loss and that has material basis in heterozygous mutation in the DCTN1 gene on chromosome 2p13.
Identifier: DOID:0060486
Synonyms: parkinsonism with alveolar hypoventilation and mental depression
Parent terms: is a autosomal dominant disease; is a Parkinsonism; is a syndrome; is a Hypoventilation
Evidence codes: EXP inferred from experiment; IAGP association of genotype and phenotype; IEP expression pattern; ISS sequence or structural similarity

Genes annotated directly (2):
- DCTN1 (dynactin subunit 1): EXP from CTD; IAGP from ClinVar; IAGP from OMIM; 28 more
- TARDBP (TAR DNA binding protein): IEP PMID:28789478
